Organism: Homo sapiens
Source: Harmonizome dataset HMDB Metabolites of Enzymes
Set type: metabolite
Association: protein-metabolite associations by manual literature curation
Measurement: association by literature curation

Genes (34):
PNLIP, PNLIPRP2, LIPC, CD36, MOGAT3, CES1, APOC3, APOA1, DGAT2, CPT1A, PNLIPRP1, CEL, SLC27A1, LIPA, LIPE, LIPG, DGAT1, MTTP, LIPF, CPT2, PNPLA4, APOA5, PLB1, APOA4, MOGAT1,
MOGAT2, LPL, P4HB, APOB, PNPLA3, MGLL, CPT1B, APOE, CETP

Gene list: TG(16:1(9Z)/18:4(6Z,9Z,12Z,15Z)/22:6(4Z,7Z,10Z,13Z,16Z,19Z))
Link: http://www.hmdb.ca/metabolites/HMDB48961
